Organism: Homo sapiens
Source: DSigDB
Evidence: kinase inhibitor profiling, FDA panel

Targets (14):
- CSK (C-terminal Src kinase): 3.0% of control activity at 10.00uM; 15.0% of control activity at 1.00uM
- TEK (TEK receptor tyrosine kinase): 9.0% of control activity at 10.00uM
- NTRK1 (neurotrophic receptor tyrosine kinase 1): 13.0% of control activity at 10.00uM
- ERBB4 (erb-b2 receptor tyrosine kinase 4): 5.0% of control activity at 10.00uM; 8.0% of control activity at 1.00uM; 7.0% of control activity at 0.10uM
- YES1 (YES proto-oncogene 1, Src family tyrosine kinase): 13.0% of control activity at 10.00uM
- FGFR1 (fibroblast growth factor receptor 1): 15.0% of control activity at 10.00uM
- LCK (LCK proto-oncogene, Src family tyrosine kinase): 9.0% of control activity at 10.00uM; 14.0% of control activity at 1.00uM
- PTK6 (protein tyrosine kinase 6): 8.0% of control activity at 10.00uM; 4.0% of control activity at 1.00uM; 10.0% of control activity at 0.10uM
- SRC (SRC proto-oncogene, non-receptor tyrosine kinase): 6.0% of control activity at 10.00uM; 13.0% of control activity at 1.00uM
- AURKB (aurora kinase B): 13.0% of control activity at 10.00uM
- AURKA (aurora kinase A): 10.0% of control activity at 10.00uM
- EPHB2 (EPH receptor B2): 11.0% of control activity at 10.00uM
- RIPK2 (receptor interacting serine/threonine kinase 2): 2.0% of control activity at 10.00uM; 5.0% of control activity at 1.00uM
- FLT1 (fms related receptor tyrosine kinase 1): 2.0% of control activity at 10.00uM; 7.0% of control activity at 1.00uM

Compound: Ibrutinib
